Organism: Homo sapiens
Source: miEAA, miRTarBase mature

microRNAs (25):
hsa-miR-1247-3p, hsa-miR-1255b-2-3p, hsa-miR-1304-3p, hsa-miR-2115-5p, hsa-miR-216a-5p, hsa-miR-3160-5p, hsa-miR-3613-3p, hsa-miR-371b-5p, hsa-miR-373-5p, hsa-miR-4287, hsa-miR-455-3p, hsa-miR-4685-3p, hsa-miR-4772-3p, hsa-miR-516a-3p, hsa-miR-516b-3p, hsa-miR-616-5p, hsa-miR-6516-5p, hsa-miR-6728-3p, hsa-miR-6736-3p, hsa-miR-6787-3p, hsa-miR-6867-3p, hsa-miR-6890-3p, hsa-miR-7113-3p, hsa-miR-7162-5p, hsa-miR-888-5p

microRNA set: RAD51L3-RFFL
